Organism: Candida parapsilosis CDC317
Source: Gene Ontology annotations
Aspect: biological process
Evidence codes: IEA electronic annotation

Genes annotated directly (1):
- CPAR2_601400 (deubiquitination module subunit): acts upstream of or within, IEA

GO term: RITS complex assembly
The aggregation, arrangement and bonding together of a set of components to form a RITS complex.
Identifier: GO:1904802
Synonyms: RITS complex formation
Parent terms: is a protein-RNA complex assembly
